GO term: translation initiation factor binding
Species: Nakaseomyces glabratus CBS 138
Database: Gene Ontology annotations
Description: Binding to a translation initiation factor, any polypeptide factor involved in the initiation of ribosome-mediated translation.
Identifier: GO:0031369
Parent terms: is a protein binding
Aspect: molecular function
Evidence codes: IEA electronic annotation

Genes annotated directly (2):
- PRT1 (translation initiation factor eIF3 core subunit b): enables, IEA
- CAGL0C01221g: enables, IEA
